Relations of Homo sapiens FXYD6 in curated interaction databases, through Pathway Commons

FXYD6 interacts with APCDD1L (IntAct/BioGRID) [PMID 32296183]; APH1A (IntAct/BioGRID) [PMID 32296183]; APH1B (BioGRID) [PMID 32296183]; APOL3 (BioGRID) [PMID 32296183]; AQP6 (IntAct/BioGRID) [PMID 32296183]; ARL13B (IntAct/BioGRID) [PMID 32296183]; ATP12A (BioGRID) [PMID 33961781]; ATP1A3 (BioGRID) [PMID 33961781]; ATP5F1B (BioGRID) [PMID 33961781]; ATR (BioGRID) [PMID 33961781]; ATRIP (BioGRID) [PMID 33961781]; AVPR2 (BioGRID) [PMID 32296183]; BCAR1 (IntAct/BioGRID/HPRD) [PMID 16169070]; BEST1 (BioGRID) [PMID 32296183]; BNIP3 (BioGRID) [PMID 32296183]; BRAT1 (BioGRID) [PMID 33961781]; C4BPA (IntAct/BioGRID) [PMID 21988832]; CCDC90B (IntAct/BioGRID/HPRD) [PMID 16169070]; CD74 (IntAct/BioGRID) [PMID 32296183]; CERS4 (IntAct/BioGRID) [PMID 32296183]; CIP2A (BioGRID) [PMID 33961781]; CLDN5 (BioGRID) [PMID 32296183]; CLDN7 (IntAct/BioGRID) [PMID 32296183]; CLEC10A (IntAct/BioGRID) [PMID 32296183]; COLEC12 (BioGRID) [PMID 33961781].
FXYD6 interacts with CREB3 (IntAct/BioGRID) [PMID 21516116]; CREB3L1 (IntAct/BioGRID) [PMID 25416956, 32296183]; DERL2 (IntAct/BioGRID) [PMID 32296183]; DNM3 (BioGRID) [PMID 33961781]; EBP (IntAct/BioGRID) [PMID 32296183]; ELOVL2 (IntAct/BioGRID) [PMID 32296183]; ELOVL4 (IntAct/BioGRID) [PMID 32296183]; ERGIC3 (IntAct/BioGRID) [PMID 32296183]; FAM210B (BioGRID) [PMID 32296183]; FCER1G (BioGRID) [PMID 32296183]; FFAR2 (IntAct/BioGRID) [PMID 32296183]; FPR2 (IntAct/BioGRID) [PMID 32296183]; GDF9 (IntAct/BioGRID/HPRD) [PMID 16169070]; GJA8 (IntAct/BioGRID) [PMID 32296183]; GLMN (BioGRID) [PMID 33961781]; GPC5 (BioGRID) [PMID 33961781]; GPR152 (BioGRID) [PMID 32296183]; GPR37L1 (BioGRID) [PMID 32296183]; GPR42 (IntAct/BioGRID) [PMID 32296183]; GPRC5D (BioGRID) [PMID 32296183]; HAUS2 (IntAct/BioGRID/HPRD) [PMID 16169070]; JAGN1 (IntAct/BioGRID) [PMID 32296183]; KCNJ6 (IntAct/BioGRID) [PMID 32296183]; LHFPL2 (IntAct/BioGRID) [PMID 32296183]; LHFPL5 (IntAct/BioGRID) [PMID 32296183].
FXYD6 interacts with LMNA (BioGRID) [PMID 24623722]; MAPT (IntAct) [PMID 35063084]; MFF (IntAct/BioGRID) [PMID 32296183]; MGST3 (IntAct/BioGRID) [PMID 32296183]; MMGT1 (IntAct/BioGRID) [PMID 32296183]; MTIF3 (BioGRID) [PMID 32296183]; OCIAD1 (IntAct/BioGRID) [PMID 32296183]; PEX12 (IntAct/BioGRID) [PMID 32296183]; PGRMC2 (IntAct/BioGRID) [PMID 32296183]; PPP1CC (BioGRID) [PMID 23080069]; PRAMEF5 (BioGRID) [PMID 33961781]; RBM48 (IntAct/BioGRID/HPRD) [PMID 16169070]; RHBDL1 (IntAct/BioGRID) [PMID 32296183]; RHCG (IntAct/BioGRID) [PMID 32296183]; RNASEK (IntAct/BioGRID) [PMID 32296183]; RNF170 (BioGRID) [PMID 32296183]; SAAL1 (BioGRID) [PMID 33961781]; SLC10A1 (IntAct/BioGRID) [PMID 32296183]; SLC10A6 (IntAct/BioGRID) [PMID 32296183]; SLC16A13 (BioGRID) [PMID 32296183]; SLC16A7 (IntAct/BioGRID) [PMID 32296183]; SLC19A3 (BioGRID) [PMID 32296183]; SLC2A13 (BioGRID) [PMID 32296183]; SLC30A2 (IntAct/BioGRID) [PMID 32296183]; SLC34A2 (BioGRID) [PMID 32296183].
FXYD6 interacts with SLC35C2 (IntAct/BioGRID) [PMID 32296183]; SLC35E1 (IntAct/BioGRID/HPRD) [PMID 16169070]; SLC35E3 (IntAct/BioGRID) [PMID 32296183]; SLC39A12 (IntAct/BioGRID) [PMID 28514442, 33961781]; SLC39A2 (IntAct/BioGRID) [PMID 32296183]; SLC47A1 (IntAct/BioGRID) [PMID 32296183]; SLC7A8 (BioGRID) [PMID 32296183]; SPCS1 (BioGRID) [PMID 32296183]; SPPL2B (IntAct/BioGRID) [PMID 28514442, 33961781]; SVOP (IntAct/BioGRID) [PMID 32296183]; TLCD4 (IntAct/BioGRID) [PMID 32296183]; TLE1 (IntAct/BioGRID/HPRD) [PMID 16169070]; TM4SF18 (IntAct/BioGRID) [PMID 32296183]; TMEM14B (BioGRID) [PMID 32296183]; TMEM154 (IntAct/BioGRID) [PMID 32296183]; TMEM167B (BioGRID) [PMID 32296183]; TMEM205 (BioGRID) [PMID 32296183]; TMEM237 (IntAct/BioGRID) [PMID 32296183]; TMEM239 (IntAct/BioGRID) [PMID 32296183]; TMEM31 (BioGRID) [PMID 32296183]; TMEM35A (IntAct/BioGRID) [PMID 32296183]; TMEM41A (BioGRID) [PMID 32296183]; TMEM72 (IntAct/BioGRID) [PMID 32296183]; TMEM86B (IntAct/BioGRID) [PMID 32296183]; TMPPE (IntAct/BioGRID) [PMID 32296183].
FXYD6 interacts with TMX2 (BioGRID) [PMID 32296183]; TNPO2 (BioGRID) [PMID 33961781]; TP53 (IntAct/BioGRID/HPRD) [PMID 16169070]; TRHR (BioGRID) [PMID 32296183]; TRIM27 (IntAct/BioGRID/HPRD) [PMID 16169070]; TSPAN31 (BioGRID) [PMID 33961781]; UNC119 (IntAct/BioGRID/HPRD) [PMID 16169070]; UNC93A (BioGRID) [PMID 32296183]; XPO7 (BioGRID) [PMID 33961781].
FXYD6 is in a complex with ATP1A1 (IntAct) [PMID 14681455, 18075585, 19542013, 21228272, 25772291, 36926029]; ATP1B1 (IntAct) [PMID 14681455, 18075585, 19542013, 21228272, 25772291, 36926029].